Organism: Homo sapiens
Source: Human Protein Atlas

Genes (30):
- ACAN (aggrecan)
- ACTG2 (actin gamma 2, smooth muscle)
- ADAM33 (ADAM metallopeptidase domain 33)
- ASB2 (ankyrin repeat and SOCS box containing 2)
- CASQ2 (calsequestrin 2)
- CCDC3 (coiled-coil domain containing 3)
- CNN1 (calponin 1)
- COL6A6 (collagen type VI alpha 6 chain)
- DES (desmin)
- FAT3 (FAT atypical cadherin 3)
- FLNC (filamin C)
- HMCN2 (hemicentin 2)
- KCNMB1 (potassium calcium-activated channel subfamily M regulatory beta subunit 1)
- KLHL30 (kelch like family member 30)
- LDB3 (LIM domain binding 3)
- MYH11 (myosin heavy chain 11)
- MYOCD (myocardin)
- NTF3 (neurotrophin 3)
- PDLIM3 (PDZ and LIM domain 3)
- PLN (phospholamban)
- PRDM16 (PR/SET domain 16)
- RBFOX3 (RNA binding fox-1 homolog 3)
- RBM24 (RNA binding motif protein 24)
- SGCA (sarcoglycan alpha)
- SLN (sarcolipin)
- SORBS1 (sorbin and SH3 domain containing 1)
- ST6GAL2 (ST6 beta-galactoside alpha-2,6-sialyltransferase 2)
- STUM (stum, mechanosensory transduction mediator homolog)
- TENT5B (terminal nucleotidyltransferase 5B)
- TSPAN2 (tetraspanin 2)

Gene class: Adrenal gland - Smooth muscle cells (cell type enriched in tissue)
